# dronabinol

Organism: Homo sapiens
Source: DrugCentral

Targets (9):
- GLRA2 (glycine receptor alpha 2): allosteric modulator; pEC50 6; ion channel
- GPR18 (G protein-coupled receptor 18): pEC50 6.02; gpcr
- CNR1 (cannabinoid receptor 1): agonist; mechanism of action; pKi 8.54; gpcr
- GLRA1 (glycine receptor alpha 1): pEC50 5.89; ion channel
- GPR55 (G protein-coupled receptor 55): pIC50 4.85; gpcr
- CNR2 (cannabinoid receptor 2): pKi 8.48; gpcr
- TRPA1 (transient receptor potential cation channel subfamily A member 1): activator; pEC50 4.9; ion channel
- GLRA3 (glycine receptor alpha 3): allosteric modulator; pEC50 5.3; ion channel
- DRD3 (dopamine receptor D3): pEC50 7.99; gpcr
